Organism: Homo sapiens
Source: miEAA, GO Annotations indirect mature

microRNAs (40):
hsa-let-7f-5p, hsa-miR-6892-5p, hsa-miR-192-5p, hsa-miR-4475, hsa-let-7b-5p, hsa-miR-196b-5p, hsa-miR-512-5p, hsa-let-7a-5p, hsa-miR-4458, hsa-miR-4772-3p, hsa-miR-137-3p, hsa-miR-484, hsa-miR-106a-3p, hsa-miR-4500, hsa-miR-615-3p, hsa-miR-628-5p, hsa-miR-4737, hsa-miR-98-5p, hsa-miR-4703-3p, hsa-miR-2276-3p, hsa-miR-510-5p, hsa-miR-621, hsa-let-7i-5p, hsa-miR-381-5p, hsa-miR-122-5p,
hsa-let-7g-5p, hsa-miR-580-3p, hsa-miR-320a-3p, hsa-miR-523-3p, hsa-miR-1322, hsa-miR-4742-5p, hsa-let-7c-5p, hsa-let-7e-5p, hsa-let-7d-5p, hsa-miR-4742-3p, hsa-miR-1260b, hsa-miR-4494, hsa-miR-499b-5p, hsa-miR-196a-5p, hsa-miR-186-5p

microRNA set: CTP biosynthetic process (GO:0006241)
